# orphenadrine

Organism: Homo sapiens
Source: DSigDB
Evidence: approved drug, PubChem bioassay activity

Targets (19):
- ADRA2A (adrenoceptor alpha 2A): IC50 2.156 uM
- ADRA2B (adrenoceptor alpha 2B): IC50 1.895 uM
- CHRM1 (cholinergic receptor muscarinic 1): IC50 0.148 uM
- CHRM2 (cholinergic receptor muscarinic 2): IC50 0.376 uM
- CHRM3 (cholinergic receptor muscarinic 3): IC50 0.175 uM
- CHRM4 (cholinergic receptor muscarinic 4): IC50 0.125 uM
- CHRM5 (cholinergic receptor muscarinic 5): IC50 0.028 uM
- CYP2D6 (cytochrome P450 family 2 subfamily D member 6 (gene/pseudogene)): IC50 0.4 uM
- HRH1 (histamine receptor H1): IC50 1.241 uM
- HRH2 (histamine receptor H2): IC50 6.961 uM
- HTR2A (5-hydroxytryptamine receptor 2A): IC50 0.436 uM
- HTR2B (5-hydroxytryptamine receptor 2B): IC50 3.391 uM
- HTR2C (5-hydroxytryptamine receptor 2C): IC50 0.534 uM
- HTR6 (5-hydroxytryptamine receptor 6): IC50 1.121 uM
- KCNH2 (potassium voltage-gated channel subfamily H member 2): IC50 0.85114 uM
- SLC22A1 (solute carrier family 22 member 1): IC50 12.6 uM
- SLC22A2 (solute carrier family 22 member 2): IC50 2.5 uM
- SLC6A2 (solute carrier family 6 member 2): IC50 2.666 uM
- SLC6A4 (solute carrier family 6 member 4): IC50 0.458 uM
